REACTOME_SLC_MEDIATED_TRANSPORT_OF_AMINO_ACIDS
Homo sapiens, MSigDB 2026.2.Hs, Reactome pathways

SLC-mediated transport of amino acids

Exact source: R-HSA-9958863

Members (37):
SLC16A10, SLC1A1, SLC1A2, SLC1A3, SLC1A4, SLC1A5, SLC1A6, SLC1A7, SLC25A29, SLC36A1, SLC36A2, SLC36A4, SLC38A1, SLC38A2, SLC38A3, SLC38A4, SLC38A5, SLC3A1, SLC3A2, SLC43A1, SLC43A2, SLC6A12, SLC6A14, SLC6A15, SLC6A19,
SLC6A20, SLC6A6, SLC7A1, SLC7A10, SLC7A11, SLC7A2, SLC7A3, SLC7A5, SLC7A6, SLC7A7, SLC7A8, SLC7A9
